Transcription factor: ZNF492 (zinc finger protein 492)
Species: Homo sapiens
Database: ChEA3, ARCHS4 co-expression library
Content: the 300 genes whose expression follows the factor's most closely across public RNA-seq samples

Co-expressed genes (300):
ZNF570 ZNF286B ZNF562 FAM76A FAM221A ZBTB8B CA5A ZNF713 TCF23 HCAR1 IFIT5 ZNF98 PKD1L2 CIAPIN1P MORN3 TMEM105 OR7D2 PCDHB1 ZNF891 NPFFR1 ZNF665 ZNF99 ZNF793 AP4S1 ZNF850
ZNF716 WASHC2FP PGBD4 TLCD2 PPP5D1P KIR3DX1 PJA1 TSLIG3C OLA1P3 ZNF711 ZBTB8A CCDC122 HTN1 RALGPS1 ZNF556 ZNF320 ZNF774 TRIM73 LRRC57 ZNF615 MRPS17P1 TRIM72 GTF2IRD2 SLC52A1 ASPA
CATSPERG THUMPD1 KIF6 TMEM266 MOGAT3 GEMIN6 IZUMO2 MCF2L2 ZNF674 P2RX5-TAX1BP3 PDZD7 RILPL1 ZNF554 C5AR2 ZNF829 MPV17L ZNF667 GTF2IP7 ZNF431 HYKK ZNF969P ZNF382 F2RL3 ATP1A4 PCDHA4
ZNF70 SPATA6L PRR19 CNR2 ATXN7L3 PDE4C GALR1 KCTD19 NUGGC NMNAT1 AMD1P4 U2AF2 NFE2L1 ZNF506 FOXL2NB USHBP1 TMEM213 PDE11A PXMP4 IDO2 EFCAB12 MINK1 SKA1 ADGRD2 ZNF321P
DMC1 RBM22P2 PCBD2 SLC26A8 OLA1P2 SH2D3A RPS6KA5 GANAB ANKS4B METTL21A FBXO48 LRRD1 TMEM212 CYP27C1 CFAP69 ZNF383 BCAS4 EFCAB3 STPG1 PSPN ZNF785 WFDC1 XPNPEP3 COX18 FAM227A
ISY1-RAB43 SZRD1 FER1L5 SPIRE2 ELOCP33 GNB1 WTIP TAF8 SLC25A16 ZNF490 HELB NUCB1 XKR9 ASB3 POLN GSTO2 LHFPL5 EPPIN ZNF527 BLTP2 OPRD1 TCEANC2 PLEKHD1 TPTE2P2 ZNF471
HNRNPA1P54 ZNF8 MTFMT SDF4 ACBD7 PTGES3L UPF1 TSPAN10 CYSLTR1 HERC2P5 GABPB2 CFAP92 HERC2P8 MEIOC ZNF568 PCDHGA8 APH1A HMGB1P8 STMND1 TOGARAM2 AGO3 RAD52 TPH2 ZNF626 PLCE1
CHAF1B TAOK2 ZNF396 FAM228B CYB5R5 RHD HINFP RGSL1 PBX2 LRRC74B SMG5 ZNF500 DLEU1 SH2D6 WDPCP HTRA4 ZNF19 ALG14 EFCAB6 TSSC2 ZSWIM1 ZNF273 SLC35E3 ABHD1 LRRC36
KCNV1 SFXN2 NXNL2 CCNB3P1 SLC36A2 RNFT2 GLB1L3 SLC14A2 CCDC150 INO80C MOGS ZNF557 ANKLE1 PPP1R9B ACOT11 CABP4 PCDHGA6 ZNF726 NOP9 TMEM192 ABCA9 MAP3K15 PDCD6IPP2 CRPPA BAG6
CEACAM22P FAAP24 ZNF208 SLC25A45 MKRN9P INPPL1 SHISA9 RAB35 KCNG4 ASB18 FLII DDHD2 NACC1 IRAK1BP1 KCNJ14 DMAC2L PRRC2A CCDC30 MAS1 DAND5 NCMAP SCLY CA5B UQCRHL TMEM68
PLA2G4C RPS6P20 RAB1B DDX50P1 ZYG11A MARCKSL1P2 NELFB RHBG MTO1 SH3BP5L FAM168B TFAP4 CHRNA7 ZDHHC15 POU2F3 SUZ12P1 MGAT4C EYS AFMID LYPD5 TRMT9B SLC9A4 MARVELD3 GSTT4 GSDMA
TRAF7 ZNF843 USP5 RDH13 NIFKP4 PTGR2 SEC61A1 LINC02210 NMTRS-TGA3-1 IGHD1-1 IGHD1-14 IGHD1-20 IGHD1-26 IGHD1-7 IGHD1OR15-1A IGHD1OR15-1B IGHD2-21 IGHD4-11 IGHD4-17 IGHD4-23 IGHD4-4 IGHD4OR15-4A IGHD4OR15-4B IGHD5-12 IGHD5-18
